Porokeratosis, Disseminated Superficial Actinic, 8
Rattus norvegicus, Rat Genome Database disease ontology annotations

Porokeratosis is a rare skin disorder characterized by one or more annular plaques with a surrounding raised horny border that spreads centrifugally. Variants of porokeratosis have been described that differ in morphologic shape, distribution, and clinical course (Schamroth et al., 1997). However, as noted by Sybert (2010), the existence of several families with expression of more than one variant of porokeratosis among members, and individuals expressing more than one variant, suggest that the distinctions among these variants may be artificial. Disseminated superficial actinic porokeratosis (DSAP) is the most common subtype of porokeratosis. It is characterized by multiple small, annular, anhidrotic, keratotic lesions that are located predominantly on sun-exposed areas of the skin, such as the face, neck, and distal limbs. The lesions typically begin to develop in adolescence and reach near-complete penetrance by the third or fourth decade of life. POROK8 is caused by heterozygous mutation in the SLC17A9 gene on chromosome 20q13. (OMIM)

Identifier: DOID:9006909
Synonyms: POROK8; porokeratosis 8, disseminated superficial actinic type; SLC17A9-RELATED CONDITION
Parent terms: is a porokeratosis
Evidence codes: ISO sequence orthology

Genes annotated directly (1):
- Slc17a9 (solute carrier family 17 member 9): ISO from OMIM; ISO from ClinVar PMID:25741868
